Ancylostoma caninum: curated Gene Ontology annotations
Source: UniProt-GOA
Evidence codes: EXP inferred from experiment; IDA direct assay; IGI genetic interaction; ISS sequence or structural similarity

DNA-binding transcription factor activity, RNA polymerase II-specific (molecular function, GO:0000981)
- daf16 (Forkhead box protein O): enables, IDA PMID:18930062

JNK cascade (biological process, GO:0007254)
- JNK-1 (Stress-activated protein kinase JNK-1): involved in, ISS

cellular response to insulin stimulus (biological process, GO:0032869)
- daf16: involved in, IDA PMID:22016799

dauer exit (biological process, GO:0043054)
- daf16: involved in, IGI with UniProtKB:O16850 PMID:22016799

positive regulation of DNA-templated transcription (biological process, GO:0045893)
- daf16: involved in, IDA PMID:22016799

positive regulation of transcription by RNA polymerase II (biological process, GO:0045944)
- daf16: involved in, IDA PMID:18930062

cytoplasm (cellular component, GO:0005737)
- daf16: located in, IDA PMID:22016799

extracellular region (cellular component, GO:0005576)
- ANCCAN_03259 (Hookworm platelet inhibitor 1): located in, EXP PMID:12850261; located in, EXP PMID:10191228

nucleus (cellular component, GO:0005634)
- daf16: located in, IDA PMID:22016799
